Organism: Homo sapiens
Source: miEAA, miRBase Seed family mature

microRNAs (1):
hsa-miR-6090

microRNA set: GGGAGCG
